# somatostatin secretion

Organism: Homo sapiens
Source: Gene Ontology annotations
Aspect: biological process
Evidence codes: IEA electronic annotation

The regulated release of somatostatin from secretory granules in the D cells of the pancreas.

Genes annotated directly (2):
- NPFF (neuropeptide FF-amide peptide precursor): involved in, IEA
- CARTPT (CART prepropeptide): involved in, IEA

Identifier: GO:0070253
Parent terms: is a peptide hormone secretion
